Organism: Homo sapiens
Source: DSigDB
Evidence: text mining of abstracts

Genes named with it (12):
- NGF (nerve growth factor): PMID 22878912, 23586915, 24430559, 21736941, 21953828
- UCP2 (uncoupling protein 2): PMID 22420157, 22464786, 22705884, 22705884, 20056920, 22257551
- RHO (rhodopsin): PMID 24706594, 23109832, 23940731, 21995424, 20681953, 24722697
- TNF (tumor necrosis factor): PMID 24167979, 21374988, 20303938, 22479539, 20123040, 21860594
- INS (insulin): PMID 23166035, 22490411, 24528742, 20465544, 24588674, 21963504
- IL6 (interleukin 6): PMID 23023149, 23109832, 23290756, 24557363, 21614206, 19962433
- FGF13 (fibroblast growth factor 13): PMID 23467042, 23467042, 24430559, 23414684, 23414684
- HMOX1 (heme oxygenase 1): PMID 21658364, 21658364, 24009871, 20681953, 20681953, 24413982
- CASP3 (caspase 3): PMID 22245672, 22020372, 20303938, 21399655, 24009871
- AWAT2 (acyl-CoA wax alcohol acyltransferase 2): PMID 20026437, 22569736, 22546517, 24818885, 19815100, 20736890
- ABCA1 (ATP binding cassette subfamily A member 1): PMID 22245672, 22020372, 21399655, 24041487, 24013271
- CYCS (cytochrome c, somatic): PMID 23603895, 24103307, 20303938, 21399655, 24009871

Compound: Genipin
